Phenotype: Stomatitis
Species: Homo sapiens
Database: Human Phenotype Ontology gene annotations
Description: Stomatitis is an inflammation of the mucous membranes of any of the structures in the mouth.
Identifier: HP:0010280
Synonyms: Inflammation of the mouth
Parent terms: is a Abnormal oral mucosa morphology; is a Increased inflammatory response
Child terms with annotated genes: Unusual stomatitis (49)

Genes with this phenotype in their diseases (30):
- BCOR (BCL6 corepressor): Acute promyelocytic leukemia (ORPHA:520, occasional)
- STAT5B (signal transducer and activator of transcription 5B): Acute promyelocytic leukemia (ORPHA:520, occasional)
- ITK (IL2 inducible T cell kinase): lymphoproliferative syndrome 1 (OMIM:613011, 1/2)
- HLA-DQA1 (major histocompatibility complex, class II, DQ alpha 1): celiac disease (OMIM:212750)
- PRKAR1A (protein kinase cAMP-dependent type I regulatory subunit alpha): Acute promyelocytic leukemia (ORPHA:520, occasional)
- IRF2BP2 (interferon regulatory factor 2 binding protein 2): Acute promyelocytic leukemia (ORPHA:520, occasional)
- FIP1L1 (factor interacting with PAPOLA and CPSF1): Acute promyelocytic leukemia (ORPHA:520, occasional)
- NPM1 (nucleophosmin 1): Acute promyelocytic leukemia (ORPHA:520, occasional)
- NABP1 (nucleic acid binding protein 1): Acute promyelocytic leukemia (ORPHA:520, occasional)
- RHOH (ras homolog family member H): epidermodysplasia verruciformis, susceptibility to, 4 (OMIM:618307, 1/2)
- KYNU (kynureninase): Hydroxykynureninuria (ORPHA:79155, frequent)
- GCGR (glucagon receptor): GCGR-related hyperglucagonemia (ORPHA:438274)
- HLA-DQB1 (major histocompatibility complex, class II, DQ beta 1): celiac disease (OMIM:212750)
- IL1RN (interleukin 1 receptor antagonist): sterile multifocal osteomyelitis with periostitis and pustulosis (OMIM:612852)
- COPZ1 (coat protein complex I subunit zeta 1): severe congenital neutropenia 12 (OMIM:621439, 3/3)
- MMACHC (metabolism of cobalamin associated C): Methylmalonic acidemia with homocystinuria, type cblC (ORPHA:79282, frequent)
- ZAP70 (zeta chain of T cell receptor associated protein kinase 70): Combined immunodeficiency due to ZAP70 deficiency (ORPHA:911, occasional)
- ZBTB16 (zinc finger and BTB domain containing 16): Acute promyelocytic leukemia (ORPHA:520, occasional)
- ITPR3 (inositol 1,4,5-trisphosphate receptor type 3): immunodeficiency 133 (OMIM:621254, 1/1)
- RARA (retinoic acid receptor alpha): Acute promyelocytic leukemia (ORPHA:520, occasional)
- MBTPS1 (membrane bound transcription factor peptidase, site 1): cataract, alopecia, oral mucosal disorder, and psoriasis-like syndrome (OMIM:621252, 1/2)
- PML (PML nuclear body scaffold): Acute promyelocytic leukemia (ORPHA:520, occasional)
- STAT3 (signal transducer and activator of transcription 3): Acute promyelocytic leukemia (ORPHA:520, occasional)
- SLC37A4 (solute carrier family 37 member 4): glycogen storage disease Ib (OMIM:232240, 1/1)
- LMBRD1 (LMBR1 domain containing 1): methylmalonic aciduria and homocystinuria type cblF (OMIM:277380, 4/12); Methylmalonic acidemia with homocystinuria type cblF (ORPHA:79284, occasional)
- CD40LG (CD40 ligand): hyper-IgM syndrome type 1 (OMIM:308230)
- ORAI1 (ORAI calcium release-activated calcium modulator 1): combined immunodeficiency due to ORAI1 deficiency (OMIM:612782)
- TBL1XR1 (TBL1X/Y related 1): Acute promyelocytic leukemia (ORPHA:520, occasional)
- NUMA1 (nuclear mitotic apparatus protein 1): Acute promyelocytic leukemia (ORPHA:520, occasional)
- IRF9 (interferon regulatory factor 9): immunodeficiency 65, susceptibility to viral infections (OMIM:618648)

Further genes annotated to more specific terms (46):
- C4A (complement C4A (Chido/Rodgers blood group))
- CARMIL2 (capping protein regulator and myosin 1 linker 2)
- CASP10 (caspase 10)
- CCR1 (C-C motif chemokine receptor 1)
- CEBPE (CCAAT enhancer binding protein epsilon)
- CLPB (ClpB family mitochondrial disaggregase)
- DCLRE1C (DNA cross-link repair 1C)
- ELANE (elastase, neutrophil expressed)
- ERAP1 (endoplasmic reticulum aminopeptidase 1)
- FAS (Fas cell surface death receptor)
- FASLG (Fas ligand)
- GFI1 (growth factor independent 1 transcriptional repressor)
- HLA-B (major histocompatibility complex, class I, B)
- HYOU1 (hypoxia up-regulated 1)
- IFNGR1 (interferon gamma receptor 1)
- IKZF2 (IKAROS family zinc finger 2)
- IL10 (interleukin 10)
- IL12A (interleukin 12A)
- IL12A-AS1 (IL12A antisense RNA 1)
- IL17RC (interleukin 17 receptor C)
- IL23R (interleukin 23 receptor)
- IL6 (interleukin 6)
- KLRC4 (killer cell lectin like receptor C4)
- MALT1 (MALT1 paracaspase)
- MEFV (MEFV innate immunity regulator, pyrin)
- MVK (mevalonate kinase)
- NCF4 (neutrophil cytosolic factor 4)
- NLRP12 (NLR family pyrin domain containing 12)
- NLRP3 (NLR family pyrin domain containing 3)
- NOD2 (nucleotide binding oligomerization domain containing 2)
- PRKDC (protein kinase, DNA-activated, catalytic subunit)
- RIN2 (Ras and Rab interactor 2)
- RNF125 (ring finger protein 125)
- RNU2-2 (RNA, U2 small nuclear 2)
- RORC (RAR related orphan receptor C)
- SEC61A1 (SEC61 translocon subunit alpha 1)
- SRP19 (signal recognition particle 19)
- STAT4 (signal transducer and activator of transcription 4)
- STK4 (serine/threonine kinase 4)
- TCIRG1 (T cell immune regulator 1, ATPase H+ transporting V0 subunit a3)
- TICAM1 (TIR domain containing adaptor molecule 1)
- TLR4 (toll like receptor 4)
- TLR8 (toll like receptor 8)
- TOP2B (DNA topoisomerase II beta)
- UBAC2 (UBA domain containing 2)
- WDR1 (WD repeat domain 1)
